Organism: Homo sapiens
Source: Enrichr library Rummagene kinases
Set type: gene sets mined from supplementary tables of open-access papers
Resource: https://rummagene.com/

Genes (45):
AKT1 ATM BRCA1 BRCA2 CCND1 CCND2 CCND3 CDKN2A CTNNB1 DNMT3A ESR1 EZH2 FGFR1 FGFR2 FGFR3 FLT3 GNAS HRAS IDH1 IDH2 JAK2 MAP2K1 MET MTOR MYCN
NPM1 NRAS NTRK1 NTRK2 NTRK3 PALB2 PIK3CA PIK3CB PIK3R1 POLD1 POLE PTCH1 PTEN RB1 RNF43 ROS1 TERT TSC1 TSC2 VHL

Gene set: PMC10261918-ccr-22-2242 Ts1-9 suppts1-9.xlsx-S2-Supplementary Table S2 Summary Of Genes Analyzed By Targeted Error-Correction Sequencing TEC-Seq TEC
Study: PMC10261918
